Gene set: MDA-MB-453
Species: Homo sapiens
Database: Harmonizome dataset GDSC Cell Line Gene Expression Profiles
Set type: cell line
Association: gene-cell line associations by differential expression of gene across cell lines
Measurement: gene expression by microarray

High expression (298):
SEC16A, PATZ1, INPP5J, ABCC5, TMEM87A, FGFR4, CALML5, SGSM3, DCAF4, TACR2, INTS6, CDR2L, DALRD3, AKT1, CYP4F8, EIF2B5, ALDH4A1, DCXR, GRB2, FBXW7, ALDH6A1, NPDC1, HELZ, INSIG2, HOOK2,
TGFB3, CRAT, PLXNA3, MRPL58, GPD1L, RGL2, AR, CLCA2, F8A1, SIX2, VPS37C, BDH1, TRIM3, GGA3, ZNF688, EMD, RHOB, ANKZF1, RAB4A, KCTD2, TAFAZZIN, SMARCD2, TRIP11, ZNF768, SREBF1,
ARFIP2, ABCA12, H3C4, TRMU, KIAA0485, NHERF1, GGPS1, OAZ3, PSMD5, FOXP1, HLF, PPM1A, TTC9, UBL4A, CDSN, SUMO4, H2BC8, H2AC8, MIA3, FAM3A, SPDEF, FOXA1, FHOD1, LGALS8, GOLGA4,
TBC1D10B, PPP2R5A, HK2, ZNF692, FAM50A, TMEM80, CCDC47, IFT27, MTFR1, CDK2AP2, NUP85, TSC22D3, IRX5, ATP6AP1, ADCY6, PIP, ALDH3B2, TOPORS, SSNA1, HOXA7, PSMC5, VBP1, SPOP, DNAJC17, DBP,
H3C10, DIP, SYCP2, TFAP2B, KAT7, BPTF, GPI, SLTM, H2BC21, P4HA1, CLEC3B, GSTT1, BRD1, MARCHF7, BRCC3, GMPPA, CHST1, H4C6, FICD, RAB33B, H2AC25, TESK1, KAT6B, PER3, ABCF3,
PAQR6, SREBF2, PNPLA2, MTMR3, PAK4, PRPF3, PPP1R3D, ANAPC2, GOLGA5, LRRC31, CREB3, TNKS2, PHKB, VCP, ACBD3, HOXC11, PPP4C, SLC39A1, SLC35A1, SEC23B, ABCG1, SBNO2, IKBKG, EP300, ASCC2,
KLHL28, PAK2, NVL, KIF22, CELSR3, HILPDA, SPHAR, RNPEP, TNK2, IP6K2, WWP1, ARF1, ATG16L1, MON2, COPG1, NAPA, SORD, SLCO2A1, CCNG2, EHMT1, EIF4G3, UBE3A, XBP1, VPS13D, MIA2,
INHA, SPG11, ADCY2, MAP3K3, ALDH9A1, DNASE1L1, UTP14C, FLII, TOB1, TMEM134, PRCC, TUBGCP2, SLC2A4RG, DHRS12, TMEM135, ZMYM5, MAN1B1, PLEKHA6, SLC33A1, SPSB3, DNAJC1, RYBP, HRAS, H2AC11, YBX2,
AZGP1, GORASP1, ANGEL1, GUK1, CLN3, H4C8, NT5C, SEC14L5, CPEB3, EGLN3, KDM3A, TMEM63A, ZNF75D, PRR14, PI4KA, LIG3, N4BP2L2-IT2, SERF2, UBE2O, RLF, GSK3B, KMT5B, SPTLC2, YIPF1, APTX,
G6PD, ITPR1, COPE, CASKIN2, DKFZP586I1420, NBEAL2, PRODH, GHR, AKAP8L, ERO1A, MCCC2, INHBB, ACADSB, TRPS1, N4BP2L2, SLC25A22, PBRM1, ARID4B, SHANK2, EGLN1, SLC10A3, MCM3AP, EIF4ENIF1, PIGO, FTSJ3,
AGO2, PLEKHF2, MNX1, PLCB4, KCTD3, SLC16A6, HOXC10, COQ6, SPG21, SLC24A3, RASSF3, CYB561, HIRIP3, F7, IL17RC, CERS6, ERBB2, NXF1, FBRS, IDH3G, TOGARAM1, CDK5RAP3, PLAC1, PAPOLA, RALGAPA1,
SLC38A12, SLC7A8, SIDT1, ZNF672, SRP54, SLC2A10, FNBP1L, IGFBP5, CEP104, RANBP9, PRLR, OSBPL2, PPFIBP2, GDI1, ZCCHC2, KCTD15, ABCD1, PXMP4, EHF, NEK4, HACL2, EPB41L4A, COQ9

Low expression (292):
ROCK2 SORBS3 TSPAN3 CNP ST6GALNAC4 ITGB8 CPSF4 CTSC HOMER2 COX5A AKAP13 CALHM2 ORC1 PPP3CC STEAP1 PMPCB SEM1 IL27RA POLR2J2 COMMD4 RLN1 ADCY3 ADD3 C1RL HSDL2
MARCHF8 IFNAR2 OR12D2 TNFAIP8 GLS RAPGEFL1 ACE2 CENPN PFDN1 PRMT3 FSCN1 CD163 PAQR3 YBX3 PARP4 ARHGAP24 PRKD3 ZBTB20 IRS2 PROS1 IL2 BIN1 LYN EDDM3A TP53
RFX3 ACADM SKAP2 PPT2 GDF11 DIAPH2-AS1 H4C2 PELI1 BTBD1 CCDC69 COIL TTF2 SNX10 ZKSCAN5 ADGRE5 TEX10 NDUFS5 HCRTR2 OSBPL9 SLC26A2 EMP1 SMCHD1 PTPRB NIP7 TRDN
ANXA11 DDX47 IFT57 NAB1 NLRX1 PSMC3IP SRI CREB5 STAT5B ELF5 NCAPG2 ZNHIT1 GPR171 CHRNB1 PRPF4 LINC00869 PLAG1 MMRN1 CCDC28A SKIC8 PGAP1 PSMC2 FKTN DOK1 TRPC1
BRCA1 HOXB6 SLC9A6 TNNI3 EXTL3 FOXO4 CR2 IKZF4 MRPL16 TCHH ATP11B TSPAN12 PRIM2 BPGM PTGDR TPP2 ZNF394 MAG PSMA4 DGKA SLC2A6 CD40 CAMTA1 HPSE IL24
PDGFRL NXN TUBA1A MAPRE2 PRPS2 HAS1 NAA40 ZNF639 HSPBAP1 DPY19L1 MYO5A TEX11 RAB32 PML IL5RA ASXL2 GABARAPL1 EXOSC5 ICAM4 TFDP2 TUBA1B MAP4K4 CXCR5 CLIP2 EIF3F
S100A12 AKR1C3 FBXO40 TMEM38B PPP4R4 STRA6 PPARA DUS4L HOXB7 COG5 TDRD1 CCNE1 ITM2C LOC644450 MFGE8 ARL2 NT5M TEF NDUFA1 OR7E156P ABCG4 PGAP6 UNC13A DYNC1I2 SYTL2
MATN2 MED28 RPA1 WRN CHN1 EMG1 ABCB11 EDC3 HMGCL STAR IFT54 UBE2E3 PHLDA1 POLR2J ENTPD4 GDAP1 ABCA8 BICD2 FYN WDR73 SRPK2 PKIG CIB2 RPL27 ABO
GPNMB MTHFS ADAM12 PSIP1 SLC35D2 TIMP2 DOCK10 CBR1 PLPP1 PIK3CD MX1 SACS ZNF37BP ZNF219 PRRX1 ECH1 TBC1D1 MAGEB2 AGXT ICAM5 RPS6KA3 SLC16A1 HSD17B11 JAM3 IDH3A
TRHDE FBXO17 WIPF2 LIMS1 TBC1D2B RHOBTB3 ATP1B3 ARSL OR12D3 PTPN21 FOXF1 EXOSC9 GPATCH8 ONECUT1 HOXA5 OR1G1 PRCP GYPA SLCO3A1 PECAM1 DPYS UPP1 EFHC2 EXOG NOX1
LIAS PAX1 GINS2 ADPGK SGK1 NNT ST3GAL2 IGFBP7 LEPROTL1 BTN3A2 RPAIN CDKL1 LSM8 PDE8A HLA-DQB2 ADA CDON IL23A PSME3 CDK18 HABP4 PHLDA3 TMEM35A FARP1 IFIT2
SLC28A1 LDHB TEK NAGPA IL10RA SMARCD1 CLIC4 SUSD5 ALPI ZNRF4 LRRC49 MDH1 GJA1 UGT2B4 VOPP1 TSPAN6 POU3F3
